negative regulation of B cell activation
Bos taurus, Gene Ontology annotations

Any process that stops, prevents, or reduces the frequency, rate or extent of B cell activation.

Identifier: GO:0050869
Synonyms: down regulation of B cell activation; down-regulation of B cell activation; downregulation of B cell activation; negative regulation of B lymphocyte activation; negative regulation of B-cell activation; negative regulation of B-lymphocyte activation
Parent terms: is a regulation of B cell activation; is a negative regulation of lymphocyte activation
Regulates: negatively regulates B cell activation
Child terms with annotated genes: negative regulation of B cell proliferation (5); negative regulation of B cell differentiation (1); negative regulation of isotype switching (1)
Aspect: biological process
Evidence codes: IBA biological aspect of ancestor; IEA electronic annotation

Genes annotated directly (4):
- FOXJ1 (forkhead box J1): involved in, IEA
- LAPTM5 (lysosomal protein transmembrane 5): involved in, IEA
- BANK1 (B cell scaffold protein with ankyrin repeats 1): involved in, IBA
- TNFAIP3 (TNF alpha induced protein 3): involved in, IEA

Further genes annotated to more specific terms (7):
- BCL6 (BCL6 transcription repressor)
- TYROBP (transmembrane immune signaling adaptor TYROBP)
- CTLA4 (cytotoxic T-lymphocyte associated protein 4)
- TNFRSF21 (TNF receptor superfamily member 21)
- RC3H1 (ring finger and CCCH-type domains 1)
- A0AAF6ZDH4
- IL10 (interleukin 10)
